Organism: Danio rerio
Source: Alliance of Genome Resources disease annotations
Evidence codes: IEA electronic annotation

Associated genes (1):
- atrx (ATRX chromatin remodeler): implicated via orthology, IEA based on ATRX (Hsa)

Disease: X-linked intellectual disability-hypotonic facies syndrome-1
A syndromic X-linked intellectual disability that is characterized primarily by severely impaired intellectual development, dysmorphic facies, and a highly skewed X-inactivation pattern in carrier women and that has material basis in mutation in the ATRX gene on chromosome Xq13. This now comprises several syndromes previously reported separately, including Carpenter-Waziri syndrome, Holmes-Gang syndrome, and Smith-Fineman-Myers syndrome.
Identifier: DOID:0080982
Synonyms: Carpenter-Waziri syndrome; Chudley-Lowry-Hoar syndrome; Chudley-Lowry syndrome; Chudley mental retardation syndrome; Chudley syndrome 1; Holmes-Gang syndrome
Parent terms: is a syndromic X-linked intellectual disability; is a hypogonadism; is a Growth Disorders; is a Deafness
